Organism: Schizosaccharomyces pombe
Source: PomBase single-locus phenotype annotations

Genes whose perturbation gives this phenotype (13):
- mpr1 (histidine-containing response regulator phosphotransferase Mpr1): mpr1+ (wild_type, Overexpression, Flow cytometry data) PMID:20563653
- ecl1 (extender of chronological lifespan protein Ecl1): ecl1+ (wild_type, Overexpression, microscopy) PMID:19352039
- but1 (thioredoxin family protein But1): but1+ (wild_type, Overexpression, Substance quantification) PMID:17530441
- cdc2 (cyclin-dependent protein kinase Cdk1/Cdc2): cdc2-3w (amino_acid_mutation, Not assayed or wild type, Substance quantification) PMID:37787465
- sdu1 (PPPDE peptidase family protein): mug67+ (wild_type, Overexpression, Substance quantification) PMID:24313451
- sty1 (mitogen-activated protein kinase Sty1): sty1delta (deletion, microscopy) PMID:20655879
- mxr2 (peptide-methionine (R)-S-oxide reductase Mxr2): mxr2+ (wild_type, Overexpression, Substance quantification) PMID:23456650; mxr2+ (wild_type, Overexpression, Substance quantification) PMID:24879348
- grx3 (CIA machinery monothiol glutaredoxin Grx3): grx3+ (wild_type, Overexpression, Flow cytometry data) PMID:18182845
- grx4 (CIA machinery monothiol glutaredoxin Grx4): grx4+ (wild_type, Overexpression, Flow cytometry data) PMID:18182845
- ecl3 (protein Ecl3): ecl3+ (wild_type, Overexpression, microscopy) PMID:19352039
- dnm1 (dynamin-related GTPase Dnm1): dnm1delta (deletion, Substance quantification) PMID:31562247
- txl1 (thioredoxin-1-like protein Txl1): txl1+ (wild_type, Overexpression, Substance quantification) PMID:17668038
- ecl2 (protein Ecl2): ecl2+ (wild_type, Overexpression, microscopy) PMID:19352039

Phenotype: decreased cellular reactive oxygen species level during vegetative growth
A cell phenotype in which the amount of reactive oxygen species (ROS) measured in a cell is lower than normal in the vegetative growth phase of the life cycle.
Identifier: FYPO:0002780
Synonyms: decreased cellular ROS level during vegetative growth; reduced cellular reactive oxygen species level during vegetative growth; reduced cellular ROS level during vegetative growth
Parent terms: is a decreased level of substance in cell during vegetative growth; is a altered cellular reactive oxygen species level
Child terms with annotated genes: decreased cellular nitric oxide level during vegetative growth (2)
